Organism: Caenorhabditis elegans
Source: WormEnrichr library RNAi Phenotypes WormBase 2018
Set type: genes associated with a phenotype

Genes (11):
emc-2, emc-1, egl-8, perm-3, F53H1.4, unc-50, alh-6, emc-6, lat-1, emc-3, itr-1

Gene set: levamisole resistant WBPhenotype:0000421
